Cell type: Neurogenic cells, Spinal cord
Species: Mus musculus
Database: singleCellBase
Subtypes: Neurogenic v2a
Papers: Single cell transcriptomics reveals spatial and temporal dynamics of gene expression in the developing Mouse spinal cord
Tissue: Spinal cord

Markers, PMID 30846445 (3):
- Hes6 (hairy and enhancer of split 6)
- Neurod4 (neurogenic differentiation 4)
- Neurog3 (neurogenin 3)

Markers, PMID 30846445 (3):
- Hes6 (hairy and enhancer of split 6)
- Neurog1 (neurogenin 1)
- Vsx1 (visual system homeobox 1)
